LUTETIUM OXODOTREOTIDE LU-177
Homo sapiens, Probes & Drugs

Targets (5):
- SSTR4 (somatostatin receptor 4): agonist
- SSTR5 (somatostatin receptor 5): agonist
- SSTR2 (somatostatin receptor 2): agonist
- SSTR3 (somatostatin receptor 3): agonist
- SSTR1 (somatostatin receptor 1): agonist
